mitotic spindle pole body localization
Candida dubliniensis CD36, Gene Ontology annotations

A process in which a mitotic spindle pole body is transported to, or maintained in, a specific cellular location.

Identifier: GO:1990608
Synonyms: establishment and maintenance of spindle pole body localization
Parent terms: is a spindle pole body localization; is a mitotic cell cycle process
Child terms with annotated genes: mitotic spindle pole body insertion into the nuclear envelope (1)
Aspect: biological process
Evidence codes: IEA electronic annotation

Genes annotated directly (1):
- CD36_03960 (nucleoporin): acts upstream of or within, IEA
